Organism: Rattus norvegicus
Source: Gene Ontology annotations
Aspect: biological process
Evidence codes: IDA direct assay; ISO sequence orthology

Genes annotated directly (2):
- Ptk2b (protein tyrosine kinase 2 beta): involved in, IDA PMID:17188509
- Slco1b2 (solute carrier organic anion transporter family member 1B2): acts upstream of or within, ISO

GO term: response to cation stress
Any process that results in a change in state or activity of a cell or an organism (in terms of movement, secretion, enzyme production, gene expression, etc.) as a result of cation stress, an increase or decrease in the concentration of positively charged ions in the environment.
Identifier: GO:0043157
Parent terms: is a response to salt stress
